Organism: Homo sapiens
Source: GenCC gene-disease validity submissions

Genes (1):
- ATG4A (autophagy related 4A cysteine peptidase): limited (x-linked, PanelApp Australia) PMID:33310865

Disease: infectious meningitis
Identifier: MONDO:0004796
